Organism: Mus musculus
Source: Enrichr library MGI Mammalian Phenotype Level 4 2024
Set type: genes associated with a phenotype
Resource: http://www.informatics.jax.org/

Genes (14):
Qki, Tubb4a, Ndrg1, Dst, Cyth1, Xk, mt-Nd6, THUMPD3-AS1, Ppm1l, Pmp22, Htt, Zfp24, Sh3tc2, Mpz

Gene set: Decreased Myelin Sheath Thickness MP:0011731
